Organism: Drosophila melanogaster
Source: Gene Ontology annotations
Aspect: biological process
Evidence codes: IBA biological aspect of ancestor

Genes annotated directly (2):
- CG15111 (uncharacterized protein): involved in, IBA
- CG1309 (uncharacterized protein): involved in, IBA

GO term: monoacylglycerol catabolic process
The chemical reactions and pathways resulting in the breakdown of monoacylglycerol, any ester of glycerol in which any one of its hydroxyl groups has been acylated with a fatty acid, the other being non-esterified.
Identifier: GO:0052651
Synonyms: monoacylglycerol breakdown; monoacylglycerol catabolism; monoacylglycerol degradation
Parent terms: is a monoacylglycerol metabolic process; is a acylglycerol catabolic process
